# Lgr5pos cells, Gut

Organism: Mus musculus
Source: singleCellBase
Tissue: Gut

Markers, PMID 31235935 (7):
- Aqp5 (aquaporin 5)
- Cblif (cobalamin binding intrinsic factor)
- Clcn3 (chloride channel, voltage-sensitive 3)
- Gkn3 (gastrokine 3)
- Muc6 (mucin 6, gastric)
- Pbx1 (pre B cell leukemia homeobox 1)
- Pgc (progastricsin (pepsinogen C))

Markers, PMID 31235935 (6):
- Sprr2a1 (small proline-rich protein 2A1)
- Sptssb (serine palmitoyltransferase, small subunit B)
- Sppr2b
- Sprr2a3 (small proline-rich protein 2A3)
- Gkn2 (gastrokine 2)
- Gsta1 (glutathione S-transferase, alpha 1 (Ya))

Markers, PMID 31235935 (6):
- Chka (choline kinase alpha)
- Erdr
- Ifrd1 (interferon-related developmental regulator 1)
- Lmo2 (LIM domain only 2)
- Sprr1a (small proline-rich protein 1A)
- Srprk2

Markers, PMID 31235935 (2):
Atp4a, Chia1

Markers, PMID 31235935 (1):
- NS

Markers, PMID 31235935 (5):
Aqp5, Cblif, Pgc, Muc6, Gkn3

Markers, PMID 31235935 (5):
Sprr2a3 Gsta4 Sprr2a1 Sppr2b Gkn2

Markers, PMID 31235935 (1):
- Cfap69 (cilia and flagella associated protein 69)

Markers, PMID 31235935 (1):
Apoa1

Markers, PMID 31235935 (1):
- Dclk1 (doublecortin-like kinase 1)

Subtypes: Cluster1; Cluster2; Cluster3; Cluster4; Cluster5; Infected-Cluster1; Infected-Cluster2; Infected-Cluster3; Infected-Cluster4; Infected-Cluster5
Papers: R-spondin-3 induces secretory, antimicrobial Lgr5 + cells in the stomach
